Ovis aries: curated Gene Ontology annotations (part 4 of 7)
Source: UniProt-GOA
Evidence codes: EXP inferred from experiment; IDA direct assay; IEP expression pattern; IMP mutant phenotype; IPI physical interaction; ISA sequence alignment; ISS sequence or structural similarity; NAS non-traceable author statement; ND no data; TAS traceable author statement

branching involved in ureteric bud morphogenesis (biological process, GO:0001658)
- FGF2: involved in, ISS
- D3U1G0: involved in, ISS
- pax2: involved in, ISS

branching morphogenesis of an epithelial tube (biological process, GO:0048754)
- FGF-10: involved in, ISS

brown fat cell differentiation (biological process, GO:0050873)
- AdipoQ: involved in, ISS
- FABP4: involved in, ISS

cGMP biosynthetic process (biological process, GO:0006182)
- NPPC: acts upstream of, ISS; involved in, ISS
- NPPA: acts upstream of, ISS
- NPPB: acts upstream of, ISS

calcium ion homeostasis (biological process, GO:0055074)
- GH: involved in, IMP PMID:3819633
- A0FJ27: involved in, IMP PMID:3819633
- A4GX94 (Somatotropin): involved in, IMP PMID:3819633
- Q2V0C8 (Somatotropin): involved in, IMP PMID:3819633
- A7UIY9: involved in, IMP PMID:3819633
- Q71VP3: involved in, IMP PMID:3819633
- A4GX92 (Somatotropin): involved in, IMP PMID:3819633
- Q95205 (Somatotropin): involved in, IMP PMID:3819633
- G3CI04: involved in, IMP PMID:3819633
- A4GX93 (Somatotropin): involved in, IMP PMID:3819633
- GH1: involved in, IMP PMID:3819633

calcium-dependent cell-cell adhesion (biological process, GO:0016339)
- SELP: involved in, ISS

calcium-dependent self proteolysis (biological process, GO:1990092)
- CAPN3: involved in, ISS

calcium-mediated signaling (biological process, GO:0019722)
- DEFB1: involved in, ISS

camera-type eye development (biological process, GO:0043010)
- pax2: involved in, ISS

carbon dioxide transmembrane transport (biological process, GO:0035378)
- AQP1: involved in, ISS

carbon dioxide transport (biological process, GO:0015670)
- AQP1: involved in, ISS

cardiac epithelial to mesenchymal transition (biological process, GO:0060317)
- TGFB2: involved in, ISS

cardiac muscle cell proliferation (biological process, GO:0060038)
- TGFB2: involved in, ISS

cardioblast differentiation (biological process, GO:0010002)
- TGFB2: involved in, ISS

cartilage development (biological process, GO:0051216)
- HYAL2: involved in, ISS

caveola assembly (biological process, GO:0070836)
- CAV2: involved in, ISS PMID:12633858

cell adhesion mediated by integrin (biological process, GO:0033627)
- ITGB6: involved in, ISS
- ITGB1: involved in, ISS

cell chemotaxis (biological process, GO:0060326)
- PDGFB: involved in, ISS

cell fate determination (biological process, GO:0001709)
- pax2: involved in, ISS

cell migration (biological process, GO:0016477)
- TGFB2: involved in, ISS

cell morphogenesis (biological process, GO:0000902)
- HGF (Kringle domain-containing protein): involved in, ISS
- TGFB2: involved in, ISS

cell population proliferation (biological process, GO:0008283)
- HGF: involved in, ISS

cell surface receptor protein tyrosine kinase signaling pathway (biological process, GO:0007169)
- ang-1 (Angiopoietin-1): involved in, ISS

cell surface receptor signaling pathway (biological process, GO:0007166)
- TSHR: involved in, ISS
- PRL: involved in, ISS
- TGFA: involved in, ISS
- CD247: involved in, ISA PMID:9469409
- CD3G: involved in, ISS

cell surface receptor signaling pathway via JAK-STAT (biological process, GO:0007259)
- STAT1: involved in, ISS
- STAT5A: involved in, ISS

cell volume homeostasis (biological process, GO:0006884)
- AQP1: involved in, ISS

cell-cell adhesion (biological process, GO:0098609)
- SELP: involved in, ISS

cell-cell junction organization (biological process, GO:0045216)
- TGFB1: involved in, ISS
- TGF-beta 3: involved in, ISS
- TGFB2: involved in, ISS
- TGFB3: involved in, ISS

cell-cell signaling (biological process, GO:0007267)
- GJB2: involved in, ISS

cellobiose catabolic process (biological process, GO:2000892)
- LCT: involved in, ISS

cellular detoxification (biological process, GO:1990748)
- MT3: involved in, ISS

cellular detoxification of aldehyde (biological process, GO:0110095)
- ALDH1A1: involved in, ISS

cellular homeostasis (biological process, GO:0019725)
- AQP1: involved in, ISS

cellular hyperosmotic response (biological process, GO:0071474)
- AQP1: involved in, ISS

cellular hypotonic response (biological process, GO:0071476)
- AQP5: involved in, ISS

cellular response to ATP (biological process, GO:0071318)
- CIB2: involved in, ISS

cellular response to UV (biological process, GO:0034644)
- AQP1: involved in, ISS

cellular response to UV-A (biological process, GO:0071492)
- TIMP1: involved in, ISS

cellular response to UV-B (biological process, GO:0071493)
- HYAL2: involved in, ISS

cellular response to cAMP (biological process, GO:0071320)
- CFTR: involved in, ISS
- AANAT: involved in, ISS
- CRHBP: involved in, ISS
- AQP1: involved in, ISS

cellular response to calcium ion (biological process, GO:0071277)
- CRHBP: involved in, ISS
- CAPN3: involved in, ISS
- DPEP1: involved in, ISS

cellular response to cocaine (biological process, GO:0071314)
- CRHBP: involved in, ISS

cellular response to copper ion (biological process, GO:0071280)
- AQP1: involved in, ISS

cellular response to corticotropin-releasing hormone stimulus (biological process, GO:0071376)
- CRHR1: involved in, ISS

cellular response to cytokine stimulus (biological process, GO:0071345)
- CXCR4: involved in, ISS

cellular response to dexamethasone stimulus (biological process, GO:0071549)
- AQP1: involved in, ISS

cellular response to diacyl bacterial lipopeptide (biological process, GO:0071726)
- TLR2: involved in, ISS

cellular response to epidermal growth factor stimulus (biological process, GO:0071364)
- ZFP36: involved in, ISS

cellular response to estradiol stimulus (biological process, GO:0071392)
- ESR1: involved in, ISS
- CRHBP: involved in, ISS
- MYOD1: involved in, ISS

cellular response to estrogen stimulus (biological process, GO:0071391)
- CRHBP: involved in, ISS

cellular response to fatty acid (biological process, GO:0071398)
- UCP1: involved in, ISS

cellular response to fibroblast growth factor stimulus (biological process, GO:0044344)
- HYAL2: involved in, ISS
- ZFP36: involved in, ISS

cellular response to follicle-stimulating hormone stimulus (biological process, GO:0071372)
- FSHR: involved in, IMP PMID:9364440; involved in, ISS

cellular response to forskolin (biological process, GO:1904322)
- CFTR: involved in, ISS

cellular response to fructose stimulus (biological process, GO:0071332)
- SLC2A5: involved in, ISS

cellular response to glucocorticoid stimulus (biological process, GO:0071385)
- NR3C1: involved in, ISS
- ZFP36: involved in, ISS

cellular response to glucose stimulus (biological process, GO:0071333)
- pax2: involved in, ISS

cellular response to glycoprotein (biological process, GO:1904588)
- TSHR: involved in, ISS

cellular response to gonadotropin-releasing hormone (biological process, GO:0097211)
- CRHBP: involved in, ISS

cellular response to granulocyte macrophage colony-stimulating factor stimulus (biological process, GO:0097011)
- ZFP36: involved in, ISS

cellular response to heat (biological process, GO:0034605)
- PRKACA: involved in, ISS
- FGF1: involved in, ISS
- YWHAE: involved in, ISS
- IL1A: involved in, ISS

cellular response to heparin (biological process, GO:0071504)
- B8QHP7: involved in, ISS

cellular response to hormone stimulus (biological process, GO:0032870)
- UCP1: involved in, ISS

cellular response to hydrogen peroxide (biological process, GO:0070301)
- AQP1: involved in, ISS

cellular response to hypoxia (biological process, GO:0071456)
- AQP1: involved in, ISS

cellular response to immobilization stress (biological process, GO:0035903)
- CRHBP: involved in, ISS

cellular response to insulin stimulus (biological process, GO:0032869)
- AdipoQ: involved in, ISS
- INHBB: involved in, ISS
- MAPKAP1: involved in, ISS

cellular response to interferon-alpha (biological process, GO:0035457)
- IFNAR1: involved in, ISS

cellular response to interleukin-1 (biological process, GO:0071347)
- NR1D1: involved in, ISS
- HYAL2: involved in, ISS

cellular response to interleukin-6 (biological process, GO:0071354)
- B7TXY8: involved in, TAS PMID:16428625
- IL6: involved in, TAS PMID:16428625

cellular response to iron ion (biological process, GO:0071281)
- TFAP2A: involved in, ISS

cellular response to leptin stimulus (biological process, GO:0044320)
- LEP: involved in, ISS

cellular response to lipopolysaccharide (biological process, GO:0071222)
- VIM: involved in, ISS
- ZFP36: involved in, ISS

cellular response to lithium ion (biological process, GO:0071285)
- FABP4: involved in, ISS

cellular response to low-density lipoprotein particle stimulus (biological process, GO:0071404)
- TGFB1: involved in, ISS PMID:32141990
- ITGB2: involved in, ISS
- ITGB1: involved in, ISS

cellular response to luteinizing hormone stimulus (biological process, GO:0071373)
- LHCGR: involved in, ISS

cellular response to magnesium ion (biological process, GO:0071286)
- FBP1: involved in, ISS

cellular response to mechanical stimulus (biological process, GO:0071260)
- AQP1: involved in, ISS

cellular response to mercury ion (biological process, GO:0071288)
- AQP1: involved in, ISS

cellular response to muramyl dipeptide (biological process, GO:0071225)
- VIM: involved in, ISS

cellular response to mycophenolic acid (biological process, GO:0071506)
- B8QHP7: involved in, ISS
- PDGFB: involved in, ISS

cellular response to nitric oxide (biological process, GO:0071732)
- DPEP1: involved in, ISS

cellular response to palmitoleic acid (biological process, GO:1904927)
- INS: involved in, IDA PMID:25429233

cellular response to potassium ion (biological process, GO:0035865)
- CRHBP: involved in, ISS

cellular response to reactive oxygen species (biological process, GO:0034614)
- MT3: involved in, ISS
- UCP1: involved in, ISS

cellular response to retinoic acid (biological process, GO:0071300)
- AQP1: involved in, ISS
- pax2: involved in, ISS

cellular response to salt stress (biological process, GO:0071472)
- CAPN3: involved in, ISS
- AQP1: involved in, ISS

cellular response to starvation (biological process, GO:0009267)
- INHBB: involved in, ISS

cellular response to steroid hormone stimulus (biological process, GO:0071383)
- NR3C1: involved in, ISS

cellular response to thyrotropin-releasing hormone (biological process, GO:1905229)
- TSHR: involved in, ISS

cellular response to transforming growth factor beta stimulus (biological process, GO:0071560)
- TGFB1: involved in, ISS PMID:22269326; involved in, ISS
- HYAL2: involved in, ISS

cellular response to triacyl bacterial lipopeptide (biological process, GO:0071727)
- TLR2: involved in, ISS

cellular response to tumor necrosis factor (biological process, GO:0071356)
- CHI3L1: involved in, ISS
- CRHBP: involved in, ISS
- NR1D1: involved in, ISS
- ZFP36: involved in, ISS

cellular response to xenobiotic stimulus (biological process, GO:0071466)
- AdipoQ: involved in, ISS
- CRHBP: involved in, ISS
- FBP1: involved in, ISS

cellular response to zinc ion (biological process, GO:0071294)
- MT2A: involved in, ISS
- MT1B: involved in, ISS
- MT1A: involved in, ISS
- MT1C: involved in, ISS

cellular senescence (biological process, GO:0090398)
- TP53: involved in, ISS

chloride transmembrane transport (biological process, GO:1902476)
- CFTR: involved in, ISS

cholesterol efflux (biological process, GO:0033344)
- APOE: involved in, ISS

cholesterol homeostasis (biological process, GO:0042632)
- FABP4: involved in, ISS
- NR1D1: involved in, ISS

cholesterol metabolic process (biological process, GO:0008203)
- CYP11A1: involved in, ISS
- FDX1: involved in, ISS
- CLN6: involved in, ISS

chondrocyte development (biological process, GO:0002063)
- BMPR-IB (Serine/threonine-protein kinase receptor): involved in, ISS
- A8VTF3 (Serine/threonine-protein kinase receptor): involved in, ISS

chondrocyte differentiation (biological process, GO:0002062)
- TGFB1: involved in, ISS
- SLC26A2: involved in, ISS

chondrocyte proliferation (biological process, GO:0035988)
- SLC26A2: involved in, ISS

chromatin remodeling (biological process, GO:0006338)
- MYC: involved in, ISS
- TNP1: involved in, ISS

chromosome organization (biological process, GO:0051276)
- MYC: involved in, ISS

chromosome segregation (biological process, GO:0007059)
- CENPC: involved in, ISS

chylomicron remnant clearance (biological process, GO:0034382)
- APOE: involved in, ISS

chylomicron remodeling (biological process, GO:0034371)
- LPL: involved in, ISS

circadian behavior (biological process, GO:0048512)
- TP53: involved in, ISS

circadian regulation of gene expression (biological process, GO:0032922)
- NR1D1: involved in, ISS
- BHLHE40: involved in, ISS

circadian rhythm (biological process, GO:0007623)
- AANAT: involved in, ISS
- BHLHE40: involved in, ISS

circadian temperature homeostasis (biological process, GO:0060086)
- NR1D1: involved in, ISS

cochlea development (biological process, GO:0090102)
- pax2: involved in, ISS

cochlea morphogenesis (biological process, GO:0090103)
- pax2: involved in, ISS

cognition (biological process, GO:0050890)
- APP: acts upstream of or within, ISS

collagen catabolic process (biological process, GO:0030574)
- CTSL: involved in, ISS

collagen fibril organization (biological process, GO:0030199)
- COL1A1: involved in, NAS PMID:29853175
- TGFB2: involved in, ISS
- Collagen type I trimer: involved in, NAS PMID:29853175

copper ion transport (biological process, GO:0006825)
- ATP7B: involved in, ISS

cyclooxygenase pathway (biological process, GO:0019371)
- PTGS1: involved in, IMP PMID:11318639
- PTGS2: involved in, ISS

cytokine production (biological process, GO:0001816)
- FABP4: involved in, ISS

cytokine-mediated signaling pathway (biological process, GO:0019221)
- STAT5A: involved in, ISS
- PF4: involved in, ISS

cytoplasmic translation (biological process, GO:0002181)
- RPL10: involved in, ISS
- RPS26: involved in, ISS

cytoskeleton organization (biological process, GO:0007010)
- KRT25: involved in, ISS

dITP catabolic process (biological process, GO:0035863)
- NUDT16: involved in, ISS

dTMP biosynthetic process (biological process, GO:0006231)
- SHMT1: involved in, ISS

decidualization (biological process, GO:0046697)
- GHRL: involved in, ISS

defense response to Gram-negative bacterium (biological process, GO:0050829)
- DEFB1: involved in, ISS

defense response to Gram-positive bacterium (biological process, GO:0050830)
- DEFB1: involved in, ISS
- MYD88: involved in, ISS

defense response to bacterium (biological process, GO:0042742)
- IL1B: involved in, TAS PMID:16428625
- Q9N175 (Nitric oxide synthase, inducible): involved in, ISS
- IL1b: involved in, TAS PMID:16428625

defense response to virus (biological process, GO:0051607)
- IFNAR2: involved in, ISS
- MYD88: involved in, ISS

dendrite development (biological process, GO:0016358)
- GHRL: involved in, ISS

detection of hypoxia (biological process, GO:0070483)
- TGF-beta 3: involved in, ISS
- TGFB3: involved in, ISS

development of animal secondary female sexual characteristics (biological process, GO:0046543)
- STAT5A: involved in, ISS

diet induced thermogenesis (biological process, GO:0002024)
- SCT: involved in, ISS

elastin catabolic process (biological process, GO:0060309)
- CTSL: involved in, ISS

embryonic brain development (biological process, GO:1990403)
- RPL10: involved in, ISS

embryonic cranial skeleton morphogenesis (biological process, GO:0048701)
- D3U1G0: involved in, ISS
- TFAP2A: involved in, ISS

embryonic digestive tract development (biological process, GO:0048566)
- TGFB2: involved in, ISS

embryonic forelimb morphogenesis (biological process, GO:0035115)
- TFAP2A: involved in, ISS

embryonic placenta development (biological process, GO:0001892)
- IGF2: involved in, ISS
- PDGFB: involved in, ISS

embryonic placenta morphogenesis (biological process, GO:0060669)
- IGF2: involved in, ISS

embryonic skeletal system morphogenesis (biological process, GO:0048704)
- D3U1G0: involved in, ISS

endochondral bone morphogenesis (biological process, GO:0060350)
- BMPR-IB: involved in, ISS
- A8VTF3: involved in, ISS
- BMPR2 (Bone morphogenetic protein receptor type-2): involved in, ISS

endocrine signaling (biological process, GO:0038002)
- AdipoQ: involved in, ISS

endoplasmic reticulum organization (biological process, GO:0007029)
- CAV2: involved in, ISS

endothelin receptor signaling pathway (biological process, GO:0086100)
- EDN1 (Endothelin-1): involved in, ISS

enkephalin processing (biological process, GO:0034230)
- CTSL: involved in, ISS

entrainment of circadian clock by photoperiod (biological process, GO:0043153)
- TP53: involved in, ISS
- Fbxl21: involved in, ISS

epithelial cell differentiation (biological process, GO:0030855)
- D3U1G0: involved in, ISS
- TGFB2: acts upstream of, ISS

epithelial to mesenchymal transition (biological process, GO:0001837)
- TGFB1: involved in, ISS
- TGFB2: involved in, ISS

erythrocyte differentiation (biological process, GO:0030218)
- SLC25A38: involved in, ISS
- EPO: involved in, ISS

erythropoietin-mediated signaling pathway (biological process, GO:0038162)
- EPO: involved in, ISS

establishment of skin barrier (biological process, GO:0061436)
- SFN: involved in, ISS

establishment of spindle localization (biological process, GO:0051293)
- CFL1: involved in, ISS

establishment or maintenance of actin cytoskeleton polarity (biological process, GO:0030950)
- AQP1: involved in, ISS

establishment or maintenance of cell polarity (biological process, GO:0007163)
- CD3G: involved in, ISS

establishment or maintenance of transmembrane electrochemical gradient (biological process, GO:0010248)
- Q9MZS6: involved in, ISS

estradiol secretion (biological process, GO:0035938)
- FSHB: involved in, IMP (occurs in Sertoli cell) PMID:8930616
- LHB (Lutropin subunit beta): involved in, IMP (occurs in Sertoli cell) PMID:8930616

estrogen metabolic process (biological process, GO:0008210)
- CYP1A1: involved in, ISS

execution phase of apoptosis (biological process, GO:0097194)
- A0A097JAF9: involved in, ISS

extracellular matrix assembly (biological process, GO:0085029)
- TGFB1: involved in, ISS PMID:19734317; involved in, ISS

extrinsic apoptotic signaling pathway (biological process, GO:0097191)
- TGFB1: involved in, ISS PMID:15334054; involved in, ISS
- TGFB2: involved in, ISS

eye development (biological process, GO:0001654)
- TGFB2: involved in, ISS

eyelid development in camera-type eye (biological process, GO:0061029)
- INHBA: involved in, ISS
- TFAP2A: involved in, ISS

face morphogenesis (biological process, GO:0060325)
- TGF-beta 3: involved in, ISS
- TGFB3: involved in, ISS

fat cell differentiation (biological process, GO:0045444)
- INHBB: involved in, ISS

fatty acid beta-oxidation (biological process, GO:0006635)
- AdipoQ: involved in, ISS

fatty acid biosynthetic process (biological process, GO:0006633)
- ACACA: involved in, ISS

fatty acid elongation (biological process, GO:0030497)
- HACD1: involved in, ISS

fatty acid metabolic process (biological process, GO:0006631)
- LPL: involved in, ISS
- FABP4: involved in, ISS

fatty acid oxidation (biological process, GO:0019395)
- AdipoQ: involved in, ISS

female pregnancy (biological process, GO:0007565)
- CRHBP: involved in, ISS
- NPPA: involved in, ISS
- STAT5A: involved in, ISS

fetal process involved in parturition (biological process, GO:0060138)
- OXTR: involved in, ISS

fibroblast growth factor receptor signaling pathway (biological process, GO:0008543)
- FGF1: involved in, ISS

flagellated sperm motility (biological process, GO:0030317)
- TNP1: involved in, ISS
- SORD: involved in, ISS

follicle-stimulating hormone signaling pathway (biological process, GO:0042699)
- FSHR: involved in, ISS; involved in, IMP PMID:9364440; involved in, IMP PMID:10527886

fructosamine catabolic process (biological process, GO:0030392)
- ALDH1A1: involved in, ISS

fructose 6-phosphate metabolic process (biological process, GO:0006002)
- FBP1: involved in, ISS

fructose biosynthetic process (biological process, GO:0046370)
- SORD: involved in, TAS PMID:15649778

fructose transmembrane transport (biological process, GO:0015755)
- SLC2A3: NOT involved in, ISS

galactose transmembrane transport (biological process, GO:0015757)
- SLC2A3: involved in, ISS

ganglioside metabolic process (biological process, GO:0001573)
- CLN6: involved in, ISS

gap junction-mediated intercellular transport (biological process, GO:1990349)
- GJB2: involved in, ISS
- GJA8: involved in, ISS
- GJA3: involved in, ISS

general adaptation syndrome (biological process, GO:0051866)
- CRHR1: involved in, ISS
- CRH: involved in, ISS

general adaptation syndrome, behavioral process (biological process, GO:0051867)
- CRHR1: involved in, ISS

generation of neurons (biological process, GO:0048699)
- D3U1G0: involved in, ISS

glial cell differentiation (biological process, GO:0010001)
- pax2: involved in, ISS

glial cell migration (biological process, GO:0008347)
- TGFB2: involved in, ISS

glomerular mesangial cell proliferation (biological process, GO:0072110)
- B8QHP7: involved in, ISS

glucocorticoid biosynthetic process (biological process, GO:0006704)
- STAR: involved in, ISS

gluconeogenesis (biological process, GO:0006094)
- FBP1: involved in, ISS

glucose homeostasis (biological process, GO:0042593)
- AdipoQ: involved in, ISS
- IL6: involved in, ISS
- GCG: involved in, ISS

glucose metabolic process (biological process, GO:0006006)
- AdipoQ: involved in, ISS

glutathione catabolic process (biological process, GO:0006751)
- DPEP1: involved in, ISS

glycerol transmembrane transport (biological process, GO:0015793)
- AQP1: involved in, ISS

glycine metabolic process (biological process, GO:0006544)
- SHMT1: involved in, ISS

glycogen biosynthetic process (biological process, GO:0005978)
- NR1D1: involved in, ISS

glycogen catabolic process (biological process, GO:0005980)
- PYGM: involved in, ISS

glycolytic process (biological process, GO:0006096)
- ALDOB: involved in, ISS

glycosaminoglycan catabolic process (biological process, GO:0006027)
- HYAL2: involved in, ISS

glycosaminoglycan metabolic process (biological process, GO:0030203)
- CLN6: involved in, ISS

glycosylceramide catabolic process (biological process, GO:0046477)
- LCT: involved in, ISS

growth plate cartilage chondrocyte differentiation (biological process, GO:0003418)
- NPPC: involved in, ISS

growth plate cartilage chondrocyte proliferation (biological process, GO:0003419)
- NPPC: involved in, ISS

hair follicle development (biological process, GO:0001942)
- INHBA: involved in, ISS
- TGFB2: involved in, ISS

heart development (biological process, GO:0007507)
- TGFB2: involved in, ISS
- PDGFB: involved in, ISS

heart morphogenesis (biological process, GO:0003007)
- TGFB2: involved in, ISS

hematopoietic progenitor cell differentiation (biological process, GO:0002244)
- TGFB1: involved in, ISS
- INHBA: involved in, ISS

hemoglobin biosynthetic process (biological process, GO:0042541)
- INHBA: involved in, ISS
- INHA (Inhibin alpha chain): involved in, ISS

hemopoiesis (biological process, GO:0030097)
- PDGFB: NOT involved in, ISS

hepatocyte growth factor receptor signaling pathway (biological process, GO:0048012)
- HGF: involved in, ISS

hepatocyte proliferation (biological process, GO:0072574)
- IL6: involved in, ISS

heterochromatin formation (biological process, GO:0031507)
- TNP1: involved in, ISS

heterotypic cell-cell adhesion (biological process, GO:0034113)
- RNASE10 (Inactive ribonuclease-like protein 10): involved in, ISS

high-density lipoprotein particle assembly (biological process, GO:0034380)
- APOE: involved in, ISS

hippocampus development (biological process, GO:0021766)
- SCT: involved in, ISS

homocysteine metabolic process (biological process, GO:0050667)
- DPEP1: involved in, ISS

homotypic cell-cell adhesion (biological process, GO:0034109)
- MIP: involved in, ISS

hormone biosynthetic process (biological process, GO:0042446)
- FDX1: involved in, ISS
- CYP17A1: involved in, ISS

hormone-mediated signaling pathway (biological process, GO:0009755)
- CRHBP: involved in, ISS

hyaluronan catabolic process (biological process, GO:0030214)
- TGFB1: involved in, ISS
- HYAL2: involved in, ISS

hyperosmotic salinity response (biological process, GO:0042538)
- GH: involved in, IMP PMID:3819633; involved in, IMP PMID:8160880; involved in, IMP PMID:8713639
- A0FJ27: involved in, IMP PMID:3819633; involved in, IMP PMID:8160880; involved in, IMP PMID:8713639
- A4GX94: involved in, IMP PMID:3819633; involved in, IMP PMID:8160880; involved in, IMP PMID:8713639
- Q2V0C8: involved in, IMP PMID:3819633; involved in, IMP PMID:8160880; involved in, IMP PMID:8713639
- A7UIY9: involved in, IMP PMID:3819633; involved in, IMP PMID:8160880; involved in, IMP PMID:8713639
- Q71VP3: involved in, IMP PMID:3819633; involved in, IMP PMID:8160880; involved in, IMP PMID:8713639
- A4GX92: involved in, IMP PMID:3819633; involved in, IMP PMID:8160880; involved in, IMP PMID:8713639
- Q95205: involved in, IMP PMID:3819633; involved in, IMP PMID:8160880; involved in, IMP PMID:8713639
- G3CI04: involved in, IMP PMID:3819633; involved in, IMP PMID:8713639; involved in, IMP PMID:8160880
- A4GX93: involved in, IMP PMID:3819633; involved in, IMP PMID:8160880; involved in, IMP PMID:8713639
- GH1: involved in, IMP PMID:3819633; involved in, IMP PMID:8160880; involved in, IMP PMID:8713639

immune complex clearance (biological process, GO:0002434)
- CLU: involved in, ISS

immune response (biological process, GO:0006955)
- SLPI: involved in, ISS
- FTH1: involved in, ISS

in utero embryonic development (biological process, GO:0001701)
- IGF2: involved in, ISS

induction of positive chemotaxis (biological process, GO:0050930)
- CXCL8: involved in, ISS

inflammatory response (biological process, GO:0006954)
- CHI3L1: involved in, ISS

innate immune response (biological process, GO:0045087)
- SLPI: involved in, ISS

inner ear development (biological process, GO:0048839)
- D3U1G0: involved in, ISS

inner ear morphogenesis (biological process, GO:0042472)
- D3U1G0: involved in, ISS
- TFAP2A: involved in, ISS
- pax2: involved in, ISS

insulin secretion (biological process, GO:0030073)
- GH: involved in, ISS
- A0FJ27: involved in, ISS
- ADCYAP1: involved in, ISS
- Q71VP3: involved in, ISS
- G3CI04: involved in, ISS
- GH1: involved in, ISS

insulin-like growth factor receptor signaling pathway (biological process, GO:0048009)
- IGF1: involved in, ISS

interleukin-10-mediated signaling pathway (biological process, GO:0140105)
- IL10: involved in, ISS

interleukin-15-mediated signaling pathway (biological process, GO:0035723)
- IL15 (Interleukin-15): involved in, ISS

interleukin-6-mediated signaling pathway (biological process, GO:0070102)
- IL6: involved in, ISS

intermediate filament cytoskeleton organization (biological process, GO:0045104)
- CSNK1A1: involved in, ISS

intermediate filament organization (biological process, GO:0045109)
- VIM: involved in, ISS

intermediate-density lipoprotein particle clearance (biological process, GO:0071831)
- APOE: involved in, ISS

intestinal D-glucose absorption (biological process, GO:0001951)
- SLC5A1: involved in, ISS

intestinal absorption (biological process, GO:0050892)
- LEP: involved in, ISS

intracellular cholesterol transport (biological process, GO:0032367)
- STAR: involved in, ISS

intracellular copper ion homeostasis (biological process, GO:0006878)
- CP: involved in, ISS

intracellular glucose homeostasis (biological process, GO:0001678)
- NR1D1: involved in, ISS

intracellular iron ion homeostasis (biological process, GO:0006879)
- CP: involved in, ISS
- MYC: involved in, ISS

intracellular pH elevation (biological process, GO:0051454)
- CFTR: involved in, ISS
